dolichyl-diphosphooligosaccharide-protein glycotransferase activity
Schizosaccharomyces pombe, Gene Ontology annotations

Catalysis of the reaction: dolichyl diphosphooligosaccharide + protein L-asparagine = dolichyl diphosphate + a glycoprotein with the oligosaccharide chain attached by glycosylamine linkage to protein L-asparagine.

Identifier: GO:0004579
Synonyms: asparagine N-glycosyltransferase activity; dolichyl-diphosphooligosaccharide-protein glycosyltransferase activity; dolichyl-diphosphooligosaccharide:protein-L-asparagine oligopolysaccharidotransferase activity; dolichyldiphosphooligosaccharide-protein glycosyltransferase activity; dolichyldiphosphooligosaccharide-protein oligosaccharyltransferase activity; dolichyldiphosphoryloligosaccharide-protein oligosaccharyltransferase activity
Parent terms: is a oligosaccharyl transferase activity
Aspect: molecular function
Evidence codes: IBA biological aspect of ancestor; IEA electronic annotation; IGI genetic interaction; ISS sequence or structural similarity

Genes annotated directly (2):
- ost3 (oligosaccharyltransferase gamma subunit Ost3): enables, IBA
- stt3 (oligosaccharyltransferase subunit Stt3): enables, IGI with SGD:S000002990 PMID:10234787; IEA; ISS; IBA
